# CIZ1

Organism: Homo sapiens
Source: miEAA, miRTarBase mature

microRNAs (7):
hsa-let-7b-5p, hsa-let-7d-5p, hsa-miR-18a-3p, hsa-miR-18a-5p, hsa-miR-324-3p, hsa-miR-326, hsa-miR-615-3p
